Disease: congenital myopathy 14
Species: Rattus norvegicus
Database: Alliance of Genome Resources disease annotations
Description: A congenital myopathy that is characterized by onset of severe muscle weakness apparent at birth and sometimes in utero and that has material basis in homozygous mutation in the MYL1 gene on chromosome 2q32. Affected infants have difficulty breathing independently and usually require mechanical ventilation for variable lengths of time.
Identifier: DOID:0081346
Synonyms: CMYO14; CMYP14; Congenital Myopathy with Fast-Twitch (Type ii) Fiber Atrophy; congenital myopathy with reduced type 2 muscle fibers; MYL1-RELATED CONDITION; MYOFTA
Parent terms: is a autosomal recessive disease; is a congenital myopathy; is a atrophic muscular disease
Evidence codes: IEA electronic annotation

Associated genes (1):
- Myl1 (myosin, light chain 1): implicated via orthology, IEA based on MYL1 (Hsa)
